# 10,11-DIHYDROEPOTHILONE D

Organism: Homo sapiens
Source: DGIdb

Targets (16):
- TUBA1C (tubulin alpha 1c): DTC
- TUBA1B (tubulin alpha 1b): DTC
- TUBA3D (tubulin alpha 3d): DTC
- TUBB4B (tubulin beta 4B class IVb): DTC
- TUBB4A (tubulin beta 4A class IVa): DTC
- TUBB1 (tubulin beta 1 class VI): DTC
- TUBA3E (tubulin alpha 3e): DTC
- TUBB2B (tubulin beta 2B class IIb): DTC
- TUBB2A (tubulin beta 2A class IIa): DTC
- TUBB (tubulin beta class I): DTC
- TUBA4A (tubulin alpha 4a): DTC
- TUBB8 (tubulin beta 8 class VIII): DTC
- TUBA1A (tubulin alpha 1a): DTC
- TUBA3C (tubulin alpha 3c): DTC
- TUBB3 (tubulin beta 3 class III): DTC
- TUBB6 (tubulin beta 6 class V): DTC
